Transcription factor: MESP1 (mesoderm posterior bHLH transcription factor 1)
Species: Homo sapiens
Database: ChEA3 tissue library, hematopoietic
Content: genes co-expressed with the factor in samples of this tissue

Co-expressed genes (300):
KBTBD8, OR7E96P, RP11-549B18.3, LCN1, RPL35AP15, RPL23AP62, RP4-593M8.1, OR7E157P, ENPP7P7, MSLNL, HIGD1AP10, RP11-690D19.4, RP3-408N23.4, ST13P11, PPP2R1B, CADM2, RP11-591L14.1, RP11-603B24.2, MUC16, FAM220BP, SAMM50P1, CHCHD4P4, GPR87, NUS1P3, RP11-446P9.1,
RGPD4, ARMCX5, RPL7P57, ASXL2, MRE11, OR10AD1, SLC30A9, RP11-286H14.1, VPS50, AP004289.2, CTD-2008O4.1, BUD13, RP11-73M18.2, OR7E125P, SUB1P4, OR8U8, RP11-116B19.2, RP11-1348G14.6, RP1-59B16.1, RP11-576N17.3, LARS2, WDR12, BBS4, RP11-458I4.2, GEMIN8P4,
NPAT, EEPD1, OR8I2, TCP10L3, CASP3P1, SOCS5P3, RP13-461N9.2, NMT2, FZD5, FAM120AOS, RP6-43L17.1, CH17-124M20.1, GADD45GIP1, CTD-2158P22.4, RP11-49E18.1, TCEA1P3, DMAC1P1, RPL12P37, SAMD9, SIGMAR1, FANCE, C1orf198, MSANTD3-TMEFF1, TEX22, RP11-283C24.2,
RPL23AP96, ALG1L6P, ALG1L13P, DNAAF3, CDC23, RP11-137J7.3, WDR87, FNTB, PCGF2, BFSP1, RPRML, CDK8, PANK2, OR7H1P, OR7E117P, C14orf93, NSDHL, TRPC5OS, SFTPD, ZNF79, SPATA31H1, MVD, MRPL12, INTS14, ZNF202,
GDF1, TRPC6P1, NUP107, LHX8, RP11-527L4.9, RP11-1315F8.2, CAPRIN1, RPSAP27, RP11-369J21.11, RP11-74M13.5, RPS27P15, RP11-528M18.3, RP1-152L7.5, GS1-383H3.6, NICOL1, RPS20P23, CFL1P6, MEMO1P5, MTND3P20, SFTA2, RP11-38O14.5, APTX, AC127383.1, AC010141.4, STOML3,
TRIM53CP, UQCRFS1, RP11-1281K21.2, DIRC1, RP4-743O11.1, MTND1P18, RPL37A, RP11-77B22.1, CTC-344H19.6, RPL13, LIX1L, NMNAT3, MAGEB16, CERS1, ZNF174, KIF4B, S100A7P3, RPL14P3, TCF15, RANBP17, HNRNPF, RP1-203P18.1, BOD1L2, OR10G3, RP11-159H10.4,
CTC-550B14.10, CTU1, WDR7, ASPNAT, PACSIN3, OR51A7, PCYT2, KNL1, MT4, NPW, PDCL2P1, AP000403.3, RRS1, CLCNKA, BBS12, CTB-50L17.10, GUSBP10, DYNLT3P2, CCDC85B, MTCO1P20, RP11-96L14.8, MTND4P5, RP11-372K20.1, CHORDC2P, TST,
RAD23BP3, INO80B-WBP1, HDX, RP11-652G5.2, CDK4, KRABD3, SLC25A6P1, OR2AH1P, RP11-137L10.5, KMT5AP1, RP11-725G5.3, RP11-102D18.1, FKBP4, PHF23, EVA1B, RP11-209D20.2, FOXA3, ATG4AP1, KIF5B, KRTAP13-3, MAPK6P2, H2BP6, FAM86GP, RRP9, OR4F15,
RP11-108A14.2, LNP1, TMEM160, EGFL7, PLA2G3, CTC-490E21.12, RPL29P32, ZNF41, ACTG1P12, NALF2, KLK5, GAL3ST3, ASS1P2, FADS2, NPY2R, HNRNPH1P1, CCNG1, RP11-14J7.1, C1QBP, DEGS2, MST1L, C9orf40, KLHL18, NDUFAF8, PRPF19,
RP13-512J5.1, RAC3, RP11-562A8.1, CENPVL3, LMNB2, SLC19A1, JTB, CTC-312O10.2, BOP1, PAK1IP1, H2AX, NDC1, ENDOG, LYL1, KCTD17, NME4, TYMS, SARS1, WDR5, KRT18P57, EIF5A, CLCN6, TTLL12, DPP10, POLD3,
PPM1G, ENO1P1, LMX1A, DHCR24, SCD, FBP2, RP11-166J22.1, MRPL9P1, DHCR7, TMEM97, RBMY2OP, PDE12, FAM124B, IL2, NELFB, NOL11, BMI1P1, RNF208, DHRS11, CTDSP2, GPR37, ZSCAN1, CTBP2P6, ISOC2, TRIM28,
CTXN1, TRIM51JP, CTC-308K20.4, RP3-522D1.2, DUXAP7, LSS, GLULP4, DNLZ, ZNF663P, MST1P2, TMEM102, HTR5A, PCNA, RP11-59O2.1, FLYWCH2, HNRNPA1P13, CDCA5, CENPB, RP11-315O8.1, ENO1, RP11-343C2.9, RPP25, NPM3, AVP, FBXO5
